Organism: Homo sapiens
Source: Harmonizome dataset Reactome Pathways 2024
Set type: pathway
Association: protein-pathway associations from curated pathways
Measurement: association by literature curation

Genes (9):
SLC35A1, SLC35A2, SLC35A3, SLC35B2, SLC35B3, SLC35B4, SLC35C1, SLC35D1, SLC35D2

Gene set: Transport of nucleotide sugars
Link: https://reactome.org/PathwayBrowser/#/R-HSA-727802
